Relations of Homo sapiens FAM107B in MSigDB transcription factor motif sets, through Pathway Commons

FAM107B has its expression controlled by BPTF; FOXD3; FOXO4; GATA1; GATA3; GATA6; MEF2A; MYOD1; NF1; SRY.